# COLO679

Organism: Homo sapiens
Source: Harmonizome dataset DepMap CRISPR Gene Dependency
Set type: cell line
Association: gene-cell line associations by sensitivity of cell line to gene knockdown
Measurement: relative cell proliferation

Cutaneous Melanoma cell line (Cancer Dependency Map)

Genes (916):
CEP76, TBC1D21, WNT9A, IFT74, OTUD6B, CD69, TOP2B, SMCO4, FAM53B, DOK4, GRAP2, MAML2, NFATC2, SLAIN2, AHI1, CYP2B6, BAIAP2L2, DGKG, OR5K1, TUSC1, LIF, FOCAD, MACC1, UBXN7, MIGA1,
GORAB, PCDHAC2, NDST3, SPAG16, ETV5, PDHA2, ABHD2, COL9A3, LEF1, ZSCAN16, SHH, CAPSL, PEA15, PLOD1, PAX3, AKAP6, CEP78, ZXDA, RBMXL3, TMEM50A, PLA2G2D, PKIB, RTL6, CHKB, TAOK2,
LYPD6B, DENND1B, TNFSF15, ZNF618, FMO5, IRF3, KIF1B, ALDOB, SH3PXD2A, MINAR1, YIPF7, MFAP2, TSC22D4, ZC3H12A, SLC6A2, FOXN2, RAB11B, ZIK1, PAK5, HMCN1, TBATA, KIF20B, RITA1, MITF, MRC1,
TAS2R38, CEACAM3, MOB2, ZNF77, NPBWR2, FZD10, AVEN, TJP2, SRR, UTS2B, GZMK, MAP3K20, FSBP, TMPRSS7, ANKRD9, RIMKLB, SEMA5B, TRDN, SGSM3, C12orf43, ZGRF1, SHROOM2, CDO1, VAV2, SH3GL3,
BCL2A1, DMC1, ZNF654, DIS3L, ANKRD30A, ELF4, IGFL4, OR5A2, OR2D3, FFAR2, MAPK10, CBARP, UBN2, CPVL, CBR3, FASTKD3, KIF3C, SIX5, PLAU, DFFB, OR5T2, SHC2, LRRTM4, SFN, TMEM256,
TMPRSS6, SST, KIFAP3, WIPI2, CD14, TRAFD1, MEDAG, PNPLA7, PLEKHG6, CDC42EP4, IL12RB2, HEBP2, UBE2E3, MCEE, LARP1B, MOSPD2, TMEM201, OGFOD1, OR4A16, C21orf140, SLC22A17, PGRMC1, UACA, ZNF93, SOX5,
BORCS5, TM4SF18, ASNSD1, AEBP2, FOXJ3, SNED1, DHRS7C, CDKN3, GLB1L, NEMF, CCDC63, FEM1B, TRIOBP, TBC1D31, FAM24B, CABP4, NXNL2, RBM12B, CD28, PDZRN4, BSPH1, PRXL2A, ZNF106, NDRG4, ZP1,
LYRM2, KIF17, FAM221B, SYCE3, CACNG2, CELA3B, CIC, STK4, SLC35E2B, SGCE, RNF26, ITM2A, TTLL1, TCEA1, TXNL1, CPT1A, GGA1, TCF7L1, EEF1A2, UNC13A, IPO4, NAT8, DYNC2H1, OR1J1, CNOT6,
PRAMEF14, DUSP7, TLR6, GTF2H5, TMT1B, TMEM106B, PCCB, CUL9, OR2M4, ZNF404, GRIK1, OR13H1, GSN, SAC3D1, HOXD9, LRRC59, TBCCD1, TDP1, MYH6, MTMR9, SCN1A, PPP1R27, MYL4, ANKFY1, SLC41A3,
MAGEB16, MIDEAS, ARL4A, DXO, THY1, NEK1, KRTAP24-1, MPHOSPH9, NCLN, SDF2L1, LGALS1, UCKL1, CLPS, PTGFR, NUP37, METTL2A, FAM221A, CDK17, ATP5IF1, HES5, HSPB2, ZBED11, KCTD18, OR13C4, GABBR2,
MUC17, SLC43A1, TBX2, FOXD2, SLC6A13, PSMB8, LRRC45, TMPRSS11A, CEP152, SEMA3C, MAP3K1, SKIC2, PYHIN1, BAG3, ZNF587, TRIM36, SSX3, ZBTB48, CAPS2, NHLRC3, IFNA7, CCR10, MC2R, CAMSAP3, SLC16A7,
NABP1, ESYT1, MIER3, DRC11, RFXAP, ACTL7B, ZNF586, LIPI, TUBB4A, CADM3, SSNA1, FRG1, PDE7B, ZMYND11, CFAP221, DHCR7, MRTFA, VSIG8, PLA2G4D, KRT83, SPRYD3, PHF23, SLC29A3, ADCY10, IZUMO1,
NKX6-2, TBC1D10B, NUP188, H2AZ2, GNAO1, TLE2, FUT2, CYP2J2, NPAS3, METTL8, CSHL1, GRP, TFR2, ARNT, CGRRF1, LHX6, SH3BP1, GPBP1, ZNF619, BOLA1, NCALD, BRAF, ZNF770, RNF224, UBN1,
LUZP2, ALG12, PIP4P1, ST7L, JMJD4, DUSP4, STK32C, KRT32, SLC2A4RG, H3-5, SLITRK4, FSCB, LIG4, EMC8, SLC25A22, SBNO2, CBY1, OR4P4, TAF3, ST6GALNAC3, RHEX, MEF2D, MKI67, KCNG4, BRINP3,
CD3D, TSN, XPO4, KCNS1, DISP3, GPC2, TGM1, DCAF10, ZBTB33, AGBL4, OR8B4, EPCAM, OR6K3, PCSK2, MYL9, CPB1, MTMR6, ZDHHC1, TBC1D24, CLEC10A, SAMD12, ZCCHC13, KIF21B, POTED, ZNF780B,
GP2, FGD4, TDP2, PCYT2, VCPIP1, C22orf39, SERHL2, ANKHD1, CATSPER4, GPR26, DTHD1, FAXC, DESI2, SOX10, KIAA0825, CLDN25, MTX3, PAGE2, PARPBP, UAP1L1, TMEM187, CLPSL1, CCDC78, UPF3B, EHMT1,
CD6, GUSB, GCNT4, BOC, PUM1, PRMT7, OSMR, TCN1, CC2D2B, BTN1A1, TMEM260, GREM2, TIFA, WDTC1, PDE4C, ADNP, LAYN, ANKRD34A, TECPR2, C5orf63, NCKAP5, APOBEC3D, CDH2, PTCHD4, H1-8,
DSG2, NMRK1, SNAP29, ELOA, TMEM210, NLRP14, PCDHGA8, ENTPD2, SPACDR, AIG1, ARK2N, BTNL3, LATS1, PTPRB, OTOR, CASD1, TOR1AIP2, SIRT7, CD93, ABCB5, NLGN4X, NAB2, SOCS6, DHX58, PPP1R26,
VDAC3, CABLES2, CTSV, C5orf22, PTGES3, ZNF425, CHPT1, HEMK1, KRTAP3-3, TLK1, ATG3, GIMAP7, CATSPER3, BCL9, CARMIL3, SLIRP, TAS2R46, AFMID, CLDN19, IGF1, CCER2, NALCN, KIF3A, CD34, TRAF5,
RAB3IP, SLC46A2, PPM1G, H3C3, MEOX2, LYPD3, PFKFB4, ST3GAL6, MAF1, SYDE1, KBTBD2, MSANTD1, POU6F2, MAP2, ESRRA, ASXL3, FGD3, NR2F6, MAN2C1, GPAM, DEDD, DMPK, AGO2, KAT7, CYP2E1,
ARL6IP1, SDC4, SERTAD2, RAB23, ECI1, BHMT, LARGE1, ZNF616, RBM26, WDPCP, KCNJ14, HLA-DQA2, RBM46, YPEL3, HFM1, DHRS4, GRIN3A, SHOX2, KXD1, CCNT1, DAND5, AGTR2, SLC25A42, LGI1, EHD2,
OTUD1, SERPIND1, EIF4EBP1, CENPF, MOK, ZBTB2, FMO4, NHSL3, HSPB9, ROPN1, PRDX2, RNF183, PDPR, MTMR1, ERAP1, CHD2, TOM1, MIER2, CYSTM1, UBXN1, SELENOK, MKNK1, LY96, CERK, APEX2,
KIF15, RBM15, SAYSD1, TBC1D30, BANK1, XPR1, ARHGEF19, DEF8, AGXT2, CSF3R, RDM1, SLC4A1AP, ZNF662, PDE5A, SIRPB2, RTN1, GSTA1, CHPF2, CEP97, CHRNE, AHR, TTC28, CZIB, ZNF699, LGALS2,
SSR4, CAPN1, RASA4, SCG2, KLHL32, EPC2, DHX32, GNPTAB, GPR84, NHLH1, TMTC2, DLGAP5, PDZD4, NFE2L1, TAC3, OR6K2, FAM169A, GATAD2B, NEK6, THAP8, WIZ, SLC22A2, ARL6IP6, ZNF580, ZNF764,
STX10, ATG14, H3C7, KLHL33, PAPPA, MFAP5, MIIP, THSD7A, INSYN1, CRIM1, KIF2A, TTC13, CS, ERCC6L2, CPA4, PSD, H2BC1, HSF2, ELFN1, LMOD1, EMSY, ZNF763, GTSF1, OR4F6, NGLY1,
RNASE3, LARP1, TBC1D32, IFI6, CASP9, WASHC3, PFKP, ARMCX2, DUSP6, ARHGEF5, EMC9, ZFP36L2, ASCL5, AJM1, CDH9, CD63, RIPOR3, MT1X, RNF215, TEKT5, KIF9, RUSF1, IL5RA, DNAJC13, AKAP8L,
HOXC6, HOXB9, SHOC1, ADAMTSL5, DDX19A, PPP2R2A, RANBP3, APOC4, TICAM1, RASSF1, SUSD3, TAF4, ZEB2, SESN1, UPF3A, ZZZ3, SEC22A, PRKACG, SPTY2D1, FANCF, NUB1, KEAP1, PROCR, DALRD3, HSPG2,
TET3, CYLC2, CKS2, FBXO47, SCEL, DDX4, PLPPR5, NPRL2, HIKESHI, RAD21L1, WDR53, SEMA4F, BAZ1B, NECTIN1, UNC13D, FAM9A, GJD4, TMCO4, BTBD7, SSUH2, VEZF1, H1-2, AP1S2, ZNF579, KIAA0586,
ARSB, SELENOO, SETD1B, KATNAL2, ITPRIPL2, ZNF622, MCM8, DLGAP2, EPHA10, MUC6, FOXD3, SCN9A, LEMD3, JOSD1, SIRT5, FKBP1A, ICAM3, GALNT8, CTNNB1, RAB4B, SGK2, TUBB1, NMNAT2, C8A, CEACAM1,
PRR15, ARHGEF10, AGFG2, MTA2, SLC35F3, KCNC1, DOCK4, USP1, EPHX3, SACK1F, CXorf58, CWF19L1, H2AC25, CCDC159, SLC47A1, PDS5A, CLDN5, RABEP1, TMEM196, TAOK3, FBXL12, AKAP5, PHKA2, PXYLP1, ERICH1,
SKIC3, ATP4A, CAB39, TJP3, TRIM41, KLHL41, OR52E2, C4orf33, SHISA5, MAS1, POGZ, KPNA2, USP38, ANKRD52, PARN, ADGRL3, OR8B12, SPRED2, SRA1, CES4A, MOGAT1, LIME1, IDI1, ZNF597, RAC3,
FYB1, PYM1, TMEM167A, ZNF526, NOL3, GPR45, CHGA, DUSP14, IFNW1, CNBP, CACYBP, GNPDA2, OR10G3, BTG4, FUT7, USH2A, YME1L1, CC2D1A, KIDINS220, TMA7, ZSCAN5A, PRR16, LNPEP, YBX3, ADRM1,
THUMPD2, JAK3, CNPY2, ZMIZ1, IL16, NOTUM, DDX53, NXPE1, DAZAP1, TRPC4AP, ANKMY2, DMAC2L, CTSC, DNAJC10, EMC10, MRPL54, MYSM1, ALKBH3, SMYD2, BCL7B, ITIH2, MAP3K21, SMIM13, TXNDC17, SLC15A2,
PLA2G6, PGM1, NEURL1B, PCDHB10, TMEM240, HOXD8, ALG10B, HOXD10, OR10A2, GPX2, CDIN1, HTR3D, GNAQ, LTBP1, LCMT1, TRIM32, C22orf23, NPHP4, NACC1, TRPV1, HAVCR2, MLLT3, PLXND1, YTHDF2, PMCH,
CLCC1, ZSCAN31, ZNF575, KCTD6, BEAN1, IWS1, SYT5, SLC33A2, ZNF281, POGLUT2, ADRA2A, PPIH, HOMER2, ANKS6, SERPINB5, CBLN2, P3H4, STPG1, GGN, OR10A5, PALB2, ANG, PATE3, UGT3A2, STOX2,
GCFC2, HOXA10, GOLGA6D, ZNF248, CRP, APOD, P4HB, ABHD11, KRT12, ARHGAP11A, RB1CC1, ZSWIM8, TMEM89, PPP1R3E, VAMP2, SREK1, MRPS28, KIAA0753, KIF2C, SSTR5, CACNA1B, CACNB1, ADAM22, MAGEB18, NCOA1,
ARID4B, GLOD4, CTSK, H3-3B, RPE65, PLIN3, AMER2, NAAA, GATAD2A, AP3B2, CCR4, ZNF850, OFD1, VDAC2, CD200R1, RASSF4

Link: https://depmap.org/portal/cell_line/ACH-000805
